Minor Salivary Gland - Minor salivary gland basal cells (cell type enriched in tissue)
Homo sapiens, Human Protein Atlas

Genes (180):
DUOXA1, KRT13, DKK4, CYP4F12, FGFR3, TGM1, LGALS7B, WNT4, NECTIN1, ESPN, CRABP2, KRT33B, SERPINB5, NSG1, SMIM5, MAB21L3, CERS3, KAZN, KLK13, MSMO1, GNAI1, UPK3B, CSTA, RAPGEFL1, SPINK5,
ARHGAP27, BCL11B, KRT15, CYP51A1, DUOX1, HOOK1, CKMT1B, MBOAT2, TMPRSS11E, SOWAHC, S100A14, CTNNBIP1, FGFBP1, GPC1, SLC2A1, UGT1A6, TIPARP, ERG28, ELOVL6, PITX1, ACAT2, MFSD2A, PHLDA2, CYP2C18, HSPA4L,
CKMT1A, ADAD2, GSTA3, SOX15, SH3RF2, NDEL1, CYP4F3, NDFIP2, C1orf74, AVPI1, SH3GL3, KRT9, TMEM63C, MST1R, KRT14, A2ML1, HMGCS1, DAPL1, PKP1, SPTBN2, DUOX2, IRX4, GJB5, CHP2, CDHR1,
ATP6V0A4, FERMT1, TP53AIP1, DNASE1L3, DHRS11, NIPAL1, KRT5, BAG5, SC5D, SLC10A6, ADIPOR2, TP53INP2, BDNF, PGAP4, IL20RB, MUC21, B3GNT2, SLC25A5, ACER1, TMPRSS4, PHLDB3, C1orf116, EDARADD, IRF6, DLX3,
CTTNBP2, FGF11, MVD, PLXNA2, ZBTB7C, TRIM29, MAL, SYT8, SDR16C5, SACK1B, TRIM7, MVK, ANXA8, CALML3, KCNG1, GBP6, UCN2, GSTP1, TINCR, FAM162A, PLA2G3, PAK6, MDFI, GNG4, AQP3,
PITPNM3, S100A2, OSBPL2, HS3ST6, LDLR, PLEKHH3, VSNL1, DSG1, ZNF488, BMP7, HMGCR, BAIAP2, CBR1, ARHGEF4, CELSR1, CAPN5, AMN, UPK1B, APCDD1, CCND1, CYP3A5, ARL4D, SAMD5, PTK6, LRATD1,
MT1G, SACK1D, EDN2, LAMB3, TUBB2A, LGALS9C, NKPD1, COL7A1, TENT5B, EBP, WDFY2, SERPINB2, FAT2, SUSD4, SQLE, PPFIA3, KLF5, CA12, GSTA4, DUOXA2, ATP13A4, GSR, GLTP, KRT16, FAM135A,
HR, BNC1, EPHA2, CEACAM5, RNF225
